# glycogen storage disease XI

Organism: Homo sapiens
Source: Rat Genome Database disease ontology annotations
Evidence codes: EXP inferred from experiment; IAGP association of genotype and phenotype

A glycogen storage disease that has material basis in homozygous mutation in the LDHA gene, which encodes lactate dehydrogenase, on chromosome 11p15.

Genes annotated directly (1):
- LDHA (lactate dehydrogenase A): EXP from CTD; IAGP from ClinVar; IAGP from OMIM; 2 more

Identifier: DOID:0061286
Synonyms: glycogenosis type XI; GLYCOGEN STORAGE DISEASE DUE TO LACTATE DEHYDROGENASE M-SUBUNIT DEFICIENCY; GSD11; GSD XI; lactate dehydrogenase A deficiency; lactate dehydrogenase deficiency type A
Parent terms: is a autosomal recessive disease; is a glycogen storage disease
